Organism: Homo sapiens
Source: Enrichr library Rummagene signatures
Set type: gene sets mined from supplementary tables of open-access papers
Resource: https://rummagene.com/

Labelled down (12):
CALCA, CXCL5, CXCL6, ESRRG, FGF13, FGF18, FLT3, IFI30, IL17RD, PDGFRB, RABEP2, S1PR1

Gene list: PMC6797775-41398 2019 596 MOESM2 ESM.xlsx-ST6-SZ14 DOWN
Study: PMC6797775
